galactosyl beta-1,3 N-acetylgalactosamine beta-1,3-glucuronosyltransferase activity
Drosophila melanogaster, Gene Ontology annotations

Catalysis of the transfer, in a beta 1,3 linkage, of D-glucuronic acid (GlcUA) from UDP-GlcUA to the disaccharide galactosyl beta-1,3 N-acetylgalactosamine, a common component of glycoproteins and glycolipids.

Identifier: GO:0046989
Parent terms: is a glucuronosyltransferase activity
Aspect: molecular function
Evidence codes: IDA direct assay

Genes annotated directly (2):
- GlcAT-P (Glucuronyltransferase P): enables, IDA PMID:12511570; IDA PMID:26751495; IDA PMID:29499182
- GlcAT-S (Glucuronyltransferase S): enables, IDA PMID:12511570
